# GO0048304 positive regulation of isotype switching to igg isotypes

Organism: Mus musculus
Source: miEAA, miRWalk GO mature

microRNAs (1):
mmu-miR-146a-5p
